GO term: vesicle transport along actin filament
Species: Macaca mulatta
Database: Gene Ontology annotations
Description: Movement of a vesicle along an actin filament, mediated by motor proteins.
Identifier: GO:0030050
Parent terms: is a actin filament-based movement; is a actin filament-based transport; is a vesicle cytoskeletal trafficking
Aspect: biological process
Evidence codes: IEA electronic annotation

Genes annotated directly (3):
- ACTN4 (actinin alpha 4): involved in, IEA
- FNBP1L (formin binding protein 1 like): involved in, IEA
- MYO5A (myosin VA): involved in, IEA
